Transcription factor: QSER1 (glutamine and serine rich 1)
Species: Homo sapiens
Database: TransmiR v3, ChIP-seq

Level 1: binding at a predicted promoter (316):
hsa-mir-6793, hsa-mir-6731, hsa-mir-6724-3, hsa-mir-6760, hsa-mir-9718, hsa-mir-5580, hsa-mir-4446, hsa-mir-11181, hsa-mir-6887, hsa-let-7d, hsa-mir-548f-1, hsa-mir-548aw, hsa-mir-130b, hsa-mir-6787, hsa-mir-6724-1, hsa-mir-2682, hsa-mir-5703, hsa-mir-661, hsa-mir-4487, hsa-mir-6720, hsa-mir-5088, hsa-mir-6068, hsa-mir-6745, hsa-mir-4737, hsa-mir-6883,
hsa-mir-7974, hsa-mir-7845, hsa-mir-1267, hsa-mir-12121, hsa-mir-4317, hsa-mir-504, hsa-let-7a-3, hsa-mir-4516, hsa-mir-10401, hsa-mir-4488, hsa-mir-3648-2, hsa-mir-554, hsa-mir-640, hsa-mir-325, hsa-mir-3619, hsa-let-7i, hsa-mir-4706, hsa-mir-1286, hsa-mir-10527, hsa-mir-7155, hsa-mir-6808, hsa-mir-591, hsa-mir-3188, hsa-mir-4761, hsa-mir-4760,
hsa-mir-8076, hsa-mir-6872, hsa-mir-2110, hsa-mir-876, hsa-mir-3185, hsa-mir-2861, hsa-mir-12127, hsa-let-7b, hsa-mir-4740, hsa-mir-3196, hsa-mir-938, hsa-mir-8058, hsa-mir-7161, hsa-mir-7853, hsa-mir-3622a, hsa-mir-4645, hsa-mir-10399, hsa-mir-663a, hsa-mir-4312, hsa-mir-8065, hsa-mir-582, hsa-mir-6885, hsa-mir-1302-2, hsa-mir-6772, hsa-mir-2681,
hsa-mir-6835, hsa-mir-199a-2, hsa-mir-497, hsa-mir-6129, hsa-mir-12133, hsa-mir-4763, hsa-mir-4304, hsa-mir-12135, hsa-mir-1205, hsa-mir-4692, hsa-let-7f-1, hsa-mir-4677, hsa-mir-4486, hsa-mir-1470, hsa-mir-1252, hsa-mir-4802, hsa-mir-5684, hsa-mir-492, hsa-mir-1247, hsa-mir-455, hsa-mir-6736, hsa-mir-101-1, hsa-mir-1258, hsa-mir-7109, hsa-mir-6508,
hsa-mir-365a, hsa-mir-10a, hsa-mir-4500, hsa-mir-6796, hsa-mir-5693, hsa-mir-3927, hsa-mir-1251, hsa-mir-3132, hsa-mir-27a, hsa-mir-3190, hsa-mir-6510, hsa-mir-6080, hsa-mir-4530, hsa-mir-6084, hsa-mir-563, hsa-mir-137, hsa-mir-6090, hsa-mir-615, hsa-mir-129-1, hsa-mir-23a, hsa-mir-3622b, hsa-mir-1206, hsa-mir-10397, hsa-mir-342, hsa-mir-9-3,
hsa-let-7f-2, hsa-mir-8075, hsa-mir-6165, hsa-mir-4514, hsa-mir-12136, hsa-mir-4746, hsa-mir-629, hsa-mir-1184-1, hsa-mir-596, hsa-mir-1285-2, hsa-mir-6132, hsa-mir-9898, hsa-mir-4736, hsa-mir-12128, hsa-mir-3688-2, hsa-mir-6790, hsa-mir-483, hsa-mir-1233-2, hsa-mir-193b, hsa-mir-12114, hsa-mir-4497, hsa-mir-4796, hsa-mir-204, hsa-mir-8057, hsa-mir-7-3,
hsa-mir-1207, hsa-mir-4666b, hsa-mir-3605, hsa-mir-4783, hsa-mir-24-2, hsa-mir-3665, hsa-mir-4660, hsa-mir-873, hsa-mir-6716, hsa-mir-4472-2, hsa-mir-5680, hsa-mir-139, hsa-mir-10398, hsa-mir-3167, hsa-mir-4724, hsa-mir-33b, hsa-mir-10523, hsa-mir-4676, hsa-mir-10392, hsa-mir-3666, hsa-mir-1302-5, hsa-mir-4477b, hsa-mir-603, hsa-mir-1250, hsa-mir-5002,
hsa-mir-935, hsa-mir-3960, hsa-mir-9899, hsa-mir-10396b, hsa-mir-219b, hsa-mir-10522, hsa-mir-1302-10, hsa-mir-3085, hsa-mir-5093, hsa-mir-6777, hsa-mir-12130, hsa-mir-4709, hsa-mir-3202-1, hsa-mir-1468, hsa-mir-4690, hsa-mir-4536-1, hsa-mir-6773, hsa-mir-12115, hsa-let-7a-1, hsa-mir-3650, hsa-mir-6780b, hsa-mir-1237, hsa-mir-4713, hsa-mir-4492, hsa-mir-626,
hsa-mir-606, hsa-mir-3664, hsa-mir-4748, hsa-mir-8082, hsa-mir-491, hsa-mir-22, hsa-mir-375, hsa-mir-4734, hsa-mir-6754, hsa-mir-3166, hsa-mir-9851, hsa-mir-1976, hsa-mir-384, hsa-mir-5704, hsa-mir-3678, hsa-mir-6724-2, hsa-mir-30a, hsa-mir-1913, hsa-mir-4678, hsa-mir-3663, hsa-mir-568, hsa-mir-6724-4, hsa-mir-4794, hsa-mir-4705, hsa-mir-7112,
hsa-mir-6073, hsa-mir-657, hsa-mir-6810, hsa-mir-1284, hsa-mir-3919, hsa-mir-616, hsa-mir-3649, hsa-mir-636, hsa-mir-9-1, hsa-mir-6529, hsa-mir-98, hsa-mir-378d-2, hsa-mir-604, hsa-mir-638, hsa-mir-9903, hsa-mir-3529, hsa-mir-6794, hsa-mir-135a-2, hsa-mir-4442, hsa-mir-3692, hsa-mir-5092, hsa-mir-338, hsa-mir-1288, hsa-mir-3150b, hsa-mir-4750,
hsa-mir-3182, hsa-mir-1234, hsa-mir-4285, hsa-mir-6739, hsa-mir-625, hsa-mir-196a-2, hsa-mir-9986, hsa-mir-4435-1, hsa-mir-551a, hsa-mir-12125, hsa-mir-548j, hsa-mir-3135a, hsa-mir-1285-1, hsa-mir-9-2, hsa-mir-146b, hsa-mir-548v, hsa-mir-5683, hsa-mir-3178, hsa-mir-138-1, hsa-mir-4501, hsa-mir-3648-1, hsa-mir-2052, hsa-mir-3671, hsa-mir-1271, hsa-mir-6759,
hsa-mir-10400, hsa-mir-6076, hsa-mir-4464, hsa-mir-10396a, hsa-mir-5700, hsa-mir-4716, hsa-mir-197, hsa-mir-548al, hsa-mir-4469, hsa-mir-301b, hsa-mir-4801, hsa-mir-4745, hsa-mir-151a, hsa-mir-1302-9, hsa-mir-6859-2, hsa-mir-6841, hsa-mir-4683, hsa-mir-1908, hsa-mir-1243, hsa-mir-6830, hsa-mir-1302-3, hsa-mir-320b-1, hsa-mir-5188, hsa-mir-383, hsa-mir-3659,
hsa-mir-642b, hsa-mir-4710, hsa-mir-6782, hsa-mir-6083, hsa-mir-1289-1, hsa-mir-7-1, hsa-mir-6089-1, hsa-mir-5688, hsa-mir-3134, hsa-mir-195, hsa-mir-214, hsa-mir-1538, hsa-mir-12132, hsa-mir-8077, hsa-mir-3171, hsa-mir-600

Level 2: binding at a promoter supported by high-throughput data (509):
hsa-let-7e, hsa-let-7g, hsa-mir-101-2, hsa-mir-103a-1, hsa-mir-105-1, hsa-mir-105-2, hsa-mir-106b, hsa-mir-107, hsa-mir-10b, hsa-mir-1181, hsa-mir-1183, hsa-mir-1200, hsa-mir-1203, hsa-mir-1204, hsa-mir-1226, hsa-mir-1227, hsa-mir-1228, hsa-mir-1229, hsa-mir-1231, hsa-mir-124-1, hsa-mir-124-2, hsa-mir-1244-1, hsa-mir-1248, hsa-mir-1249, hsa-mir-1253,
hsa-mir-1255b-2, hsa-mir-125a, hsa-mir-1262, hsa-mir-1266, hsa-mir-1270, hsa-mir-1272, hsa-mir-1273c, hsa-mir-1273d, hsa-mir-1273f, hsa-mir-1273g, hsa-mir-1276, hsa-mir-1278, hsa-mir-1281, hsa-mir-1287, hsa-mir-1290, hsa-mir-1291, hsa-mir-1292, hsa-mir-1293, hsa-mir-1294, hsa-mir-1296, hsa-mir-1301, hsa-mir-1302-11, hsa-mir-1302-4, hsa-mir-1303, hsa-mir-1305,
hsa-mir-130a, hsa-mir-1322, hsa-mir-1343, hsa-mir-135a-1, hsa-mir-135b, hsa-mir-141, hsa-mir-1469, hsa-mir-146a, hsa-mir-148a, hsa-mir-149, hsa-mir-152, hsa-mir-1537, hsa-mir-1539, hsa-mir-155, hsa-mir-15a, hsa-mir-16-1, hsa-mir-1825, hsa-mir-187, hsa-mir-1909, hsa-mir-1914, hsa-mir-196a-1, hsa-mir-198, hsa-mir-199b, hsa-mir-200c, hsa-mir-210,
hsa-mir-2116, hsa-mir-218-1, hsa-mir-218-2, hsa-mir-219a-2, hsa-mir-2276, hsa-mir-2355, hsa-mir-23b, hsa-mir-24-1, hsa-mir-25, hsa-mir-26a-1, hsa-mir-26a-2, hsa-mir-26b, hsa-mir-27b, hsa-mir-28, hsa-mir-3064, hsa-mir-30b, hsa-mir-30c-1, hsa-mir-30d, hsa-mir-30e, hsa-mir-31, hsa-mir-3115, hsa-mir-3116-1, hsa-mir-3117, hsa-mir-3121, hsa-mir-3126,
hsa-mir-3127, hsa-mir-3128, hsa-mir-3137, hsa-mir-3138, hsa-mir-3139, hsa-mir-3140, hsa-mir-3142, hsa-mir-3150a, hsa-mir-3151, hsa-mir-3152, hsa-mir-3154, hsa-mir-3156-2, hsa-mir-3158-1, hsa-mir-3160-1, hsa-mir-3161, hsa-mir-3170, hsa-mir-3173, hsa-mir-3174, hsa-mir-3176, hsa-mir-3177, hsa-mir-3179-1, hsa-mir-3179-4, hsa-mir-3181, hsa-mir-3183, hsa-mir-3192,
hsa-mir-3194, hsa-mir-3197, hsa-mir-32, hsa-mir-320a, hsa-mir-320b-2, hsa-mir-320e, hsa-mir-326, hsa-mir-330, hsa-mir-33a, hsa-mir-340, hsa-mir-345, hsa-mir-34b, hsa-mir-34c, hsa-mir-3607, hsa-mir-3609, hsa-mir-3610, hsa-mir-3611, hsa-mir-3613, hsa-mir-3614, hsa-mir-3616, hsa-mir-3652, hsa-mir-3653, hsa-mir-3654, hsa-mir-3656, hsa-mir-3658,
hsa-mir-3677, hsa-mir-3679, hsa-mir-3680-1, hsa-mir-3684, hsa-mir-378a, hsa-mir-378e, hsa-mir-378g, hsa-mir-3907, hsa-mir-3912, hsa-mir-3914-2, hsa-mir-3917, hsa-mir-3920, hsa-mir-3922, hsa-mir-3926-1, hsa-mir-3929, hsa-mir-3935, hsa-mir-3936, hsa-mir-3938, hsa-mir-3939, hsa-mir-3941, hsa-mir-3943, hsa-mir-3973, hsa-mir-3978, hsa-mir-424, hsa-mir-4259,
hsa-mir-4263, hsa-mir-4270, hsa-mir-4274, hsa-mir-4281, hsa-mir-4292, hsa-mir-4295, hsa-mir-4296, hsa-mir-4306, hsa-mir-4315-1, hsa-mir-4320, hsa-mir-4323, hsa-mir-4329, hsa-mir-4424, hsa-mir-4427, hsa-mir-4428, hsa-mir-4434, hsa-mir-4438, hsa-mir-4439, hsa-mir-4448, hsa-mir-4449, hsa-mir-4451, hsa-mir-4452, hsa-mir-4453, hsa-mir-4458, hsa-mir-4467,
hsa-mir-4470, hsa-mir-4473, hsa-mir-4474, hsa-mir-4480, hsa-mir-4489, hsa-mir-4499, hsa-mir-449a, hsa-mir-449b, hsa-mir-449c, hsa-mir-4504, hsa-mir-450a-1, hsa-mir-450a-2, hsa-mir-450b, hsa-mir-4511, hsa-mir-4515, hsa-mir-4519, hsa-mir-4520-1, hsa-mir-4523, hsa-mir-4526, hsa-mir-4633, hsa-mir-4634, hsa-mir-4636, hsa-mir-4637, hsa-mir-4640, hsa-mir-4641,
hsa-mir-4644, hsa-mir-4646, hsa-mir-4647, hsa-mir-4648, hsa-mir-4649, hsa-mir-4651, hsa-mir-4653, hsa-mir-4654, hsa-mir-4655, hsa-mir-4663, hsa-mir-4667, hsa-mir-4668, hsa-mir-4669, hsa-mir-4671, hsa-mir-4672, hsa-mir-4680, hsa-mir-4688, hsa-mir-4695, hsa-mir-4696, hsa-mir-4699, hsa-mir-4700, hsa-mir-4701, hsa-mir-4707, hsa-mir-4714, hsa-mir-4720,
hsa-mir-4723, hsa-mir-4726, hsa-mir-4728, hsa-mir-4729, hsa-mir-4730, hsa-mir-4733, hsa-mir-4735, hsa-mir-4738, hsa-mir-4741, hsa-mir-4743, hsa-mir-4755, hsa-mir-4758, hsa-mir-4762, hsa-mir-4764, hsa-mir-4768, hsa-mir-4781, hsa-mir-4782, hsa-mir-4785, hsa-mir-4786, hsa-mir-4787, hsa-mir-4793, hsa-mir-4795, hsa-mir-4797, hsa-mir-4798, hsa-mir-4799,
hsa-mir-4803, hsa-mir-4804, hsa-mir-484, hsa-mir-486-1, hsa-mir-488, hsa-mir-489, hsa-mir-499a, hsa-mir-5000, hsa-mir-5001, hsa-mir-5003, hsa-mir-5004, hsa-mir-5006, hsa-mir-5008, hsa-mir-5009, hsa-mir-503, hsa-mir-5047, hsa-mir-5089, hsa-mir-5090, hsa-mir-5091, hsa-mir-5094, hsa-mir-5095, hsa-mir-5096, hsa-mir-5190, hsa-mir-5191, hsa-mir-5192,
hsa-mir-5194, hsa-mir-542, hsa-mir-548a-3, hsa-mir-548aa-2, hsa-mir-548ac, hsa-mir-548am, hsa-mir-548an, hsa-mir-548aq, hsa-mir-548ar, hsa-mir-548av, hsa-mir-548ax, hsa-mir-548bb, hsa-mir-548c, hsa-mir-548e, hsa-mir-548h-1, hsa-mir-548h-3, hsa-mir-548l, hsa-mir-548n, hsa-mir-548s, hsa-mir-548t, hsa-mir-548w, hsa-mir-550a-1, hsa-mir-550a-2, hsa-mir-550a-3, hsa-mir-550b-2,
hsa-mir-551b, hsa-mir-553, hsa-mir-555, hsa-mir-556, hsa-mir-5572, hsa-mir-558, hsa-mir-5582, hsa-mir-5583-2, hsa-mir-5584, hsa-mir-5585, hsa-mir-5586, hsa-mir-5587, hsa-mir-559, hsa-mir-561, hsa-mir-562, hsa-mir-567, hsa-mir-5682, hsa-mir-5687, hsa-mir-569, hsa-mir-5690, hsa-mir-5695, hsa-mir-5697, hsa-mir-5706, hsa-mir-574, hsa-mir-575,
hsa-mir-576, hsa-mir-577, hsa-mir-578, hsa-mir-579, hsa-mir-580, hsa-mir-585, hsa-mir-586, hsa-mir-590, hsa-mir-601, hsa-mir-605, hsa-mir-607, hsa-mir-6081, hsa-mir-611, hsa-mir-612, hsa-mir-6125, hsa-mir-613, hsa-mir-614, hsa-mir-617, hsa-mir-618, hsa-mir-620, hsa-mir-621, hsa-mir-623, hsa-mir-624, hsa-mir-630, hsa-mir-632,
hsa-mir-634, hsa-mir-635, hsa-mir-641, hsa-mir-647, hsa-mir-648, hsa-mir-6502, hsa-mir-6505, hsa-mir-6506, hsa-mir-6507, hsa-mir-6516, hsa-mir-652, hsa-mir-653, hsa-mir-664a, hsa-mir-670, hsa-mir-6717, hsa-mir-6726, hsa-mir-6729, hsa-mir-6730, hsa-mir-6732, hsa-mir-6734, hsa-mir-6737, hsa-mir-6738, hsa-mir-6740, hsa-mir-6742, hsa-mir-6746,
hsa-mir-6753, hsa-mir-6755, hsa-mir-6757, hsa-mir-6758, hsa-mir-676, hsa-mir-6766, hsa-mir-6767, hsa-mir-6769a, hsa-mir-6769b, hsa-mir-6771, hsa-mir-6774, hsa-mir-6776, hsa-mir-6779, hsa-mir-6780a, hsa-mir-6783, hsa-mir-6784, hsa-mir-6785, hsa-mir-6786, hsa-mir-6789, hsa-mir-6792, hsa-mir-6795, hsa-mir-6802, hsa-mir-6803, hsa-mir-6804, hsa-mir-6806,
hsa-mir-6809, hsa-mir-6811, hsa-mir-6813, hsa-mir-6816, hsa-mir-6818, hsa-mir-6822, hsa-mir-6824, hsa-mir-6825, hsa-mir-6826, hsa-mir-6827, hsa-mir-6829, hsa-mir-6834, hsa-mir-6842, hsa-mir-6843, hsa-mir-6846, hsa-mir-6847, hsa-mir-6848, hsa-mir-6849, hsa-mir-6850, hsa-mir-6852, hsa-mir-6853, hsa-mir-6859-1, hsa-mir-6859-3, hsa-mir-6860, hsa-mir-6864,
hsa-mir-6865, hsa-mir-6866, hsa-mir-6868, hsa-mir-6873, hsa-mir-6874, hsa-mir-6876, hsa-mir-6878, hsa-mir-6880, hsa-mir-6881, hsa-mir-6882, hsa-mir-6884, hsa-mir-6886, hsa-mir-6888, hsa-mir-6889, hsa-mir-6891, hsa-mir-6892, hsa-mir-7106, hsa-mir-7107, hsa-mir-7110, hsa-mir-7150, hsa-mir-7152, hsa-mir-7156, hsa-mir-7160, hsa-mir-761, hsa-mir-762,
hsa-mir-765, hsa-mir-766, hsa-mir-767, hsa-mir-7703, hsa-mir-7704, hsa-mir-7705, hsa-mir-7856, hsa-mir-7976, hsa-mir-8063, hsa-mir-8064, hsa-mir-8072, hsa-mir-8073, hsa-mir-8085, hsa-mir-8086, hsa-mir-8485, hsa-mir-874, hsa-mir-887, hsa-mir-921, hsa-mir-922, hsa-mir-924, hsa-mir-92b, hsa-mir-93, hsa-mir-933, hsa-mir-937, hsa-mir-939,
hsa-mir-940, hsa-mir-941-1, hsa-mir-941-2, hsa-mir-941-3, hsa-mir-941-4, hsa-mir-941-5, hsa-mir-943, hsa-mir-95, hsa-mir-99b
